Organism: Caenorhabditis elegans
Source: WormEnrichr library GO Cellular Component 2018
Set type: genes annotated to a Gene Ontology cellular component

Genes (12):
dib-1, F40F8.11, prp-18, prp-8, snr-1, snr-2, snr-3, snr-4, snr-6, snr-7, snrp-200, teg-1

Gene list: U5 snRNP (GO:0005682)
